Organism: Homo sapiens
Source: Rat Genome Database disease ontology annotations
Evidence codes: EXP inferred from experiment

Genes annotated directly (10):
- SLC2A1 (solute carrier family 2 member 1): EXP from CTD PMID:22784439
- CALB2 (calbindin 2): EXP from CTD PMID:22784439
- IGF2BP3 (insulin like growth factor 2 mRNA binding protein 3): EXP from CTD PMID:23621518
- WT1 (WT1 transcription factor): EXP from CTD PMID:22784439
- PDPN (podoplanin): EXP from CTD PMID:22784439
- VIM (vimentin): EXP from CTD PMID:22784439
- CTNNB1 (catenin beta 1): EXP from CTD PMID:22784439
- MCAM (melanoma cell adhesion molecule): EXP from CTD PMID:22784439
- MUC1 (mucin 1, cell surface associated): EXP from CTD PMID:22784439
- MLANA (melan-A): EXP from CTD PMID:22784439

Further genes annotated to more specific terms (9):
BAP1, CEBPB, GP1BA, LATS1, LATS2, MECOM, MLH1, PRG2, TRAF7

Disease: Peritoneal Neoplasms
Tumors or cancer of the PERITONEUM.
Identifier: DOID:9001834
Synonyms: peritoneal neoplasm
Parent terms: is a Abdominal Neoplasms; is a Digestive System Neoplasms; is a Peritoneal Diseases
Child terms with annotated genes: peritoneum cancer (9)
